# succinate dehydrogenase (quinone) activity

Organism: Drosophila melanogaster
Source: Gene Ontology annotations
Aspect: molecular function
Evidence codes: IBA biological aspect of ancestor; IDA direct assay; IEA electronic annotation; ISS sequence or structural similarity; NAS non-traceable author statement

Catalysis of the reaction: a quinone + succinate = a quinol + fumarate.

Genes annotated directly (7):
- SdhA (Succinate dehydrogenase, subunit A (flavoprotein)): contributes to, IDA PMID:120193; ISS; IBA | enables, IEA
- SdhAL (Succinate dehydrogenase, subunit A (flavoprotein)-like): contributes to, ISS; IBA | enables, IEA
- SdhB (Succinate dehydrogenase, subunit B (iron-sulfur)): contributes to, ISS | enables, IEA
- SdhBL (Succinate dehydrogenase, subunit B (iron-sulfur)-like): contributes to, ISS | enables, IEA
- SdhC (Succinate dehydrogenase, subunit C): contributes to, ISS
- SdhCL (Succinate dehydrogenase, subunit C-like): contributes to, ISS
- SdhD (Succinate dehydrogenase, subunit D): contributes to, ISS

Complexes and other annotated entities (2):
- Mitochondrial respiratory chain complex II: enables, NAS PMID:37823874
- Mitochondrial respiratory chain complex II, testis-specific variant: enables, NAS PMID:37823874

Identifier: GO:0008177
Parent terms: is a succinate dehydrogenase activity; is a oxidoreductase activity, acting on the CH-CH group of donors, quinone or related compound as acceptor
